# phospho-N-acetylmuramoyl-pentapeptide-transferase activity

Organism: Pseudomonas aeruginosa PAO1
Source: Gene Ontology annotations
Aspect: molecular function
Evidence codes: IBA biological aspect of ancestor; IEA electronic annotation

Catalysis of the reaction: di-trans,octa-cis-undecaprenyl phosphate + UDP-N-acetyl-alpha-D-muramoyl-L-alanyl-gamma-D-glutamyl-L-lysyl-D-alanyl-D-alanine = Mur2Ac(oyl-L-Ala-gamma-D-Glu-L-Lys-D-Ala-D-Ala)-di-trans,octa-cis-undecaprenyl diphosphate + UMP.

Genes annotated directly (1):
- mraY (phospho-N-acetylmuramoyl-pentapeptide-transferase): enables, IEA; IBA

Identifier: GO:0008963
Parent terms: is a phosphotransferase activity, for other substituted phosphate groups
